# PMC5737877-leu2017275x2.xlsx-Table S6-Supplementary Table 6 Genes Down-Regulated In EBV-negative HRS Cells And By PI3-K Signalling

Organism: Homo sapiens
Source: Enrichr library Rummagene signatures
Set type: gene sets mined from supplementary tables of open-access papers
Resource: https://rummagene.com/

Labelled down (412):
ABL1, ACBD3, ACOT9, ACP1, ACSL1, ACYP1, ACYP2, ADAM10, ADAT1, ADD1, AKAP11, AKAP8L, ALCAM, AP3M2, APLP2, APPBP2, ARHGEF7, ARID4B, ARIH1, ARL1, ARPC5, ATP2B1, ATR, ATRX, ATXN1,
ATXN10, AURKA, B3GNT2, BACH1, BAG6, BASP1, BCL6, BNIP2, BPTF, BRD7, BTG1, BUB1, C5, CAT, CCNB1IP1, CCNB2, CCNG2, CCNI, CCNL1, CD164, CD46, CD81, CDC20, CDC25B, CDC27,
CDC37, CDC5L, CDK9, CDKN1B, CDKN3, CELF1, CENPA, CENPE, CGGBP1, CHIC2, CIRBP, CIRSR, CKS1B, CNOT8, COPE, COPS2, CPSF6, CRBN, CREBL2, CRTAP, CRYZL1, CSNK1G3, CSNK2A2, CTBP1, CTDSP2,
CTSB, CUL1, CUL3, CYB5R1, CYTH1, CYTH2, DCAF7, DCK, DCXR, DDX17, DDX3X, DEGS1, DHPS, DNAJB1, DNAJB6, DNM1L, DSTN, DUSP10, DUSP12, DYNC1LI1, DYRK1A, EBAG9, EDF1, EEF2, EFNB2,
EIF3H, EIF4ENIF1, EIF4G3, EIF5, ENTPD1, ENTPD4, EPS15, ERBIN, ERGIC3, ETNK1, EXOC5, EXT1, EXT2, FAM117A, FAM13B, FARS2, FEM1B, FEZ2, FGF13, FYN, GABARAPL2, GABPB1, GGPS1, GIT2, GLUL,
GMFG, GNA13, GNE, GOLGA4, GOLGA7, GPS1, GPS2, GRSF1, GSTZ1, GTF2B, GTF2H5, GTF2I, H1-2, H2AZ2, H2BC5, HCLS1, HECA, HERC2, HLTF, HMG20B, HMGB3, HMGCL, HMMR, HSD17B11, IFRD1,
IK, INPP4A, ITSN2, JAK1, KAT6A, KDM3B, KDM6A, KIF11, KIF2C, KIF4A, KIF4B, KLC1, KLF10, KLHDC2, KLHL2, KLHL20, KPNA4, KRIT1, KTN1, LAMP2, LANCL2, LBR, LIN7C, LMO4, LRPAP1,
MAN2A1, MAP1LC3B, MAP1LC3B2, MAP2K4, MAP3K7, MAPK1, MARCKS, MAT2B, MBD2, MBNL1, MBTPS1, MCL1, MCM3AP, MCRS1, MED13, MFHAS1, MGMT, MINPP1, MKRN1, MKRN4P, MOAP1, MSRB2, MTRR, MYL12A, MYL12B,
NAA11, NAB1, NBR1, NCK1, NCOA1, NDUFV2, NEDD9, NEK2, NET1, NFATC3, NFE2L2, NIBAN1, NOP53, NQO2, NR3C1, NSF, NUP98, OAT, ODF2, OGA, ORC4, PAFAH1B1, PAIP1, PAPSS1, PCBP2,
PCCB, PCM1, PCMT1, PDCD2, PDCD6IP, PDHB, PELI1, PFDN4, PFDN5, PI4KA, PIAS1, PICALM, PIK3CA, PIK3CD, PILRB, PIP5K1B, PKN2, PLPP3, PMAIP1, PNKP, PNRC1, PPFIA1, PPM1A, PPM1B, PPP1R12A,
PPP2CB, PPP2R2A, PPP2R5C, PPP2R5E, PPP3CA, PPP3CB, PQBP1, PRC1, PRDM2, PRKAA1, PRKACB, PRKAR1A, PRKAR2B, PRMT2, PRRX1, PSAP, PSEN1, PSIP1, PSMD4, PTEN, PTER, PTK2, PTP4A2, PTPN12, PTTG1,
PTTG2, PTTG3P, PUM1, PUM2, RAB14, RAB5A, RAB6A, RAB6C, RAB6D, RAB8B, RABGAP1, RABGGTB, RABIF, RAC2, RALBP1, RANBP9, RAP2A, RAPGEF1, RASA1, RASSF1, RBM39, RBM6, RC3H2, RERE, RGS10,
RHOH, RIPK1, RNF13, RNF139, RNF6, RO60, ROBO1, ROCK1, ROCK2, RPL14, RPL18, RPP40, RPS6KA3, RPS6KC1, RRAGA, RRAS2, SAT1, SAV1, SCAMP1, SCAND1, SCPEP1, SDCBP, SDF4, SEC24B, SEC62,
SGK1, SGPP1, SH3GLB2, SHOC2, SIAH2, SINHCAF, SIRT1, SKP1, SLC30A9, SLC35A1, SLC5A3, SMAD4, SON, SOS2, SP2, SPAG9, SPG7, SPTAN1, SRPK2, SRSF11, SS18, ST8SIA4, STAM, STAM2, STK25,
STK4, STUB1, STX16, SUPT4H1, SURF1, TACC3, TAF10, TAF12, TAF2, TAF7, TANK, TAX1BP1, TBCB, TERF2, TERF2IP, TGIF1, THAP12, TM9SF3, TNFAIP8, TNKS, TNKS2, TOB1, TOP1, TRAM2, TRAPPC2,
TRIB1, TRIM33, TRIM44, TSC2, TSG101, TSNAX, TSPAN13, TTK, TXNL4A, TXNRD1, UBE2Q1, UBE2S, UBE3A, UBP1, UGCG, UPF3A, UPF3B, UROS, USP16, USP25, USP3, USP9X, VCP, VPS26A, VPS28,
WBP11, WDR11, WDR44, ZBED5, ZBTB11, ZFAND6, ZFP36L2, ZFR, ZMYM2, ZNF189, ZNF267, ZNF281

Study: PMC5737877
